Gene list: translational readthrough
Species: Homo sapiens
Database: Harmonizome dataset GO Biological Process Annotations 2023
Description: The continuation of translation beyond a stop codon by the use of a special tRNA that recognizes the UAG and UGA codons as modified amino acids, rather than as termination codons. (Gene Ontology, GO_0006451)
Link: http://amigo.geneontology.org/amigo/term/GO_0006451
Set type: biological process
Association: gene-biological process associations from curated gene annotations
Measurement: association by literature curation

Genes (9):
C6orf52, DIO2, EEFSEC, SARS1, SECISBP2, SECISBP2L, SELENOT, SEPSECS, TRNAU1AP
